Organism: Mus musculus
Source: DoRothEA, low-confidence levels D and E
Confidence scale: A (highest, curated) to E (lowest, predicted from motifs or co-expression)

Confidence E, positive mode of regulation (693):
1500009L16Rik, 1700113H08Rik, 4930562C15Rik, 4933402J07Rik, Abhd8, Abtb3, Acad8, Acsm4, Ada, Adam33, Adamts16, Adamts17, Adcy5, Adgrb1, Adgrb2, Adgrg2, Adpgk, Aebp1, Agpat4, Ahcyl2, Ahr, Aimp1, Ak1, Ak6, Akr1d1,
Ankrd13b, Ankrd13d, Anks4b, Aopep, Ap1b1, Apbb1, Araf, Arap3, Arfgap2, Arhgap11a, Arhgap42, Arhgef25, Arhgef28, Arl10, Arl2, Arl4d, Armcx2, Asb14, Aspm, Bach2, Bank1, Barx1, Bbs1, BC035947, Bclaf1,
Bgn, Bicd1, Bloc1s6, Bmpr1b, Brd3, Brinp2, Brsk1, Bst2, Btbd18, C1qtnf4, Cabs1, Cacna2d3, Calhm2, Carmil1, Caskin1, Casp1, Casq1, Cavin1, Cbarp, Ccdc102a, Ccdc120, Ccdc180, Ccdc74a, Ccdc85b, Ccdc88b,
Ccl12, Ccl8, Ccnb3, Ccpg1, Cd81, Cd9, Cdc34, Cdc34b, Cdc42ep5, Cdh10, Cdh5, Cdk10, Cdkn2c, Cdr2l, Cecr2, Celf2, Cenph, Cep135, Cer1, Cercam, Cfap91, Chd2, Chd3, Chrd, Chrdl1,
Cibar1, Cimap1b, Ckmt1, Clcn5, Cldn15, Cldn17, Clec11a, Clec4d, Clint1, Clstn3, Cmtm3, Cnpy4, Cnrip1, Cntrob, Col16a1, Col18a1, Col1a2, Col5a1, Col6a1, Col6a2, Cox7a1, Cpeb1, Cplx1, Cpt1c, Cracdl,
Creld1, Crisp2, Csnk1a1, Ctu1, Cybc1, Cyfip2, Cyp27a1, Cys1, Daam1, Daam2, Dact3, Ddah2, Ddx11, Ddx42, Dennd3, Depdc5, Dixdc1, Dkk3, Dlg4, Dmpk, Dmrta2, Dnajc16, Dnajc21, Dock7, Dpp7,
Dpt, Dtx3, Dusp11, Dusp14, Dzank1, Dzip1, Ebf4, Ecm2, Edar, Efemp2, Efs, Egflam, Ehbp1l1, Eid3, Eif2ak4, Eif3h, Elmo1, Elp1, Emilin1, Enkd1, Eno2, Epm2a, Eqtn, Erc2, Erg,
Eva1b, Evl, Fam107b, Fam131b, Fam169a, Fam89b, Fbxl2, Fbxo17, Fbxo30, Fgfr1, Fiz1, Fkbp10, Flt3l, Flywch2, Fn1, Foxd3, Foxf1, Frg2f1, Fxyd2, Fyn, Gabbr1, Galnt16, Galnt2, Galnt2l, Garem2,
Gask1a, Gbp2, Gbp2b, Gc, Gdi1, Gdpd5, Gem, Gja4, Gjc1, Gjc2, Glipr2, Glis2, Glis3, Glrb, Gmeb1, Gnas, Golm1, Gpbp1l1, Gpr137, Gpr174, Gpr176, Gpr65, Gprc5c, Gpsm1, Grcc10,
Greb1, Gsdmd, Gucy2c, Guk1, Gypc, H2ac25, Hace1, Hcrt, Hdac7, Heg1, Hesx1, Hic1, Hikeshi, Hlx, Hnf4a, Hoxa3, Hoxa4, Hoxb3, Hoxb4, Hoxb5, Hoxb6, Hoxc4, Hoxd8, Hrnr, Hspb1,
Htr2b, Htra2, Iah1, Ier5l, Iffo1, Ifi27, Ift88, Igfbp3, Igfbp7, Il19, Ipcef1, Ipo11, Iqsec1, Itga7, Itgae, Itgb1bp1, Itgb5, Jam3, Jazf1, Jdp2, Jhy, Jmjd6, Kcnd1, Kcnt2, Kctd10,
Kif3a, Kif3c, Kif7, Kifc3, Klc1, Klhl14, Klhl20, Klhl31, Klrb1, Klrb1a, Klrb1b, Klrb1c, Klrb1f, Krt25, Krt28, Krt73, Ksr1, Layn, Lcat, Ldaf1, Ldlrap1, Lekr1, Lgals1, Lhfpl2, Lix1,
Loxl3, Lpar5, Lrch2, Lrp3, Lrrc4b, Lrrc4c, Lrsam1, Ltbp3, Ltbp4, Luc7l, Lyl1, Lysmd2, Lzts2, Macrod2, Map3k10, Map4k2, Map4k5, Mapk10, Mapk12, Marchf9, Marveld1, Mbnl2, Mcrip1, Mcts1, Mcub,
Med19, Mei1, Mepe, Metrn, Mettl21a, Mex3b, Mgarp, Mgp, Mgst1, Micall2, Mitf, Mmp10, Mmp23, Mmp3, Mms19, Mob2, Mon2, Morn5, Mpp2, Mrc2, Ms4a14, Ms4a3, Ms4a4a, Msrb2, Mthfd2l,
Mtif3, Mtmr2, Mxra8, Mybbp1a, Myf5, Myh7b, Myocd, Myom3, Naaladl1, Nab2, Nadk, Nat1, Nat14, Nat2, Nat3, Nav2, Nbl1, Nccrp1, Nck1, Nckap5l, Ndn, Ndnf, Necap2, Neurl1b, Nf1,
Nfatc4, Nkx6-3, Nlgn2, Nop14, Npas4, Npr2, Nqo1, Nrbp1, Nsd1, Nt5c1b, Ntrk2, Nucb2, Numb, Oaz3, Ogdh, Oprm1, Or10x1, Or10x4, Or1j4, Or2a20, Or2a51, Or2a57, Or2w1, Or2w1b, Or52i2,
Or5h17, Or5h18, Or5h19, Or5h22, Or5h23, Or5h25, Or5h26, Or5m9, Or5m9b, Or6k4, Orc3, Otop3, Otx2, P3h1, P3h3, Palm, Palmd, Pank4, Parvg, Paxx, Pbx2, Pbx3, Pcbp4, Pcdhb19, Pced1b,
Pcgf2, Pdgfb, Pdlim2, Pdlim7, Pdpr, Pdzd4, Phf19, Phip, Picalm, Piezo1, Pin1, Pin1rt1, Pin4, Pinlyp, Pitx1, Piwil2, Pkd1, Pkdcc, Pkig, Pla2g5, Plac9, Plagl1, Plekha2, Plekhf1, Plekhn1,
Plpp7, Plppr2, Pmch, Pmepa1, Pou2f1, Pou5f1, Pou6f1, Ppef1, Ppm1m, Ppp1r36, Ppp1r3f, Ppp2r5b, Ppp6r3, Praf2, Prkar1a, Prkch, Prodh, Prrt1, Prss56, Psmb9, Psmd10, Ptdss1, Ptdss2, Ptp4a1, Ptpn12,
Ptprf, Ptprn2, Ptprr, Rab27a, Rab34, Rabgap1l, Rad52, Raet1d, Raet1e, Ralgapb, Rarres2, Rasl12, Rassf1, Rbfox1, Rbm20, Rbpms, Rcan1, Rcn3, Rdh13, Reck, Recql5, Rem1, Rerg, Rex1bd, Rfx2,
Rfxank, Rgma, Rgs11, Rhoh, Rin2, Rin3, Ripor1, Rln1, Rnaseh2c, Rnf149, Rnf32, Rnf43, Robo3, Rpl13, Rps25, Rras, Rtl8a, Rtl8b, Rtl8c, Rtn1, Rufy3, Rusc2, Rxylt1, S100pbp, Sall4,
Samd14, Sap30bp, Scarf2, Scn11a, Scn1a, Sco1, Sdad1, Sec13, Selenow, Sema3d, Sema4c, Sema6d, Septin6, Serpinb9, Serpinb9b, Serpinb9c, Serpinb9d, Serpinb9e, Serpinb9f, Serpinb9g, Serpinb9h, Sez6l2, Sgca, Sgk1, Sgk2,
Sgpp1, Siah3, Sigirr, Sipa1, Slc15a3, Slc16a2, Slc1a6, Slc20a2, Slc22a1, Slc22a17, Slc35a1, Slc35a3, Slc35f1, Slc39a13, Slc46a3, Slc7a13, Slc9a4, Slu7, Smim7, Sox6, Spaca6, Sparc, Spindoc, Spmip8, Spock3,
Spryd4, Srm, Srrm3, Ssbp4, St3gal4, Stard13, Sting1, Stk26, Sun5, Syne2, Syngr1, Syt11, Tacc2, Taf9, Tagln3, Tas2r103, Tas2r109, Tas2r110, Tas2r113, Tas2r115, Tas2r116, Tas2r117, Tas2r119, Tas2r123, Tas2r125,
Tas2r129, Tas2r140, Tbcd, Tbkbp1, Tbx2, Tcea2, Tceal7, Tcf15, Tcf7l1, Tenm4, Terf2ip, Tfeb, Tgfb1i1, Thap3, Thap7, Thra, Thsd7b, Thtpa, Thyn1, Timp2, Tiprl, Tle2, Tle6, Tmc8, Tmcc2,
Tmem126a, Tmem19, Tmem200b, Tmem240, Tmem273, Tmem9, Tmod2, Tnfrsf9, Tnfsf10, Tnfsf12, Tpcn1, Tradd, Trappc6b, Trim39, Triml2, Trip10, Triqk, Tro, Tshz2, Tshz3, Tsks, Tubg2, Tulp3, Tut7, Twist2,
Txk, U2af2, Ubac2, Ube2l6, Unc5a, Usp11, Usp35, Usp40, Usp48, Usp6nl, Vamp5, Vegfb, Vezt, Vim, Vrk2, Vsig8, Wdr86, Wfdc2, Whrn, Wipf2, Wnt6, Yme1l1, Ypel4, Zbtb40, Zbtb7c,
Zc3h13, Zc3h4, Zc4h2, Zfhx3, Zfp1, Zfp428, Zfp467, Zfp524, Zfp638, Zfp64, Zfp652, Zfp84, Zfp853, Zfy1, Zfy2, Zic4, Zmpste24, Zranb1

Transcription factor: Hoxb2 (homeobox B2)
